GO term: snRNA (adenine-N6)-methylation
Species: Macaca mulatta
Database: Gene Ontology annotations
Description: The posttranscriptional N6-methylation of an adenine residue in an snRNA molecule.
Identifier: GO:0120049
Parent terms: is a snRNA modification
Aspect: biological process
Evidence codes: IEA electronic annotation

Genes annotated directly (2):
- METTL16 (methyltransferase 16, RNA N6-adenosine): involved in, IEA
- METTL4 (methyltransferase 4, N6-adenosine): involved in, IEA
